delayed onset of protein degradation via N-end rule pathway during meiosis
Schizosaccharomyces pombe, PomBase single-locus phenotype annotations

A cellular process phenotype in which ubiquitin-dependent protein degradation via the N-end rule pathway begins later than normal during one or both meiotic nuclear divisions.

Identifier: FYPO:0003301
Synonyms: delayed onset of protein degradation via N-end rule pathway during meiotic nuclear division; delayed onset of ubiquitin-dependent protein breakdown via the N-end rule pathway during meiosis; delayed onset of ubiquitin-dependent protein catabolic process via the N-end rule pathway during meiosis; delayed onset of ubiquitin-dependent protein catabolism via the N-end rule pathway during meiosis; delayed onset of ubiquitin-dependent protein degradation via the N-end rule pathway during meiosis; delayed protein degradation via N-end rule pathway during meiosis
Parent terms: is a delayed onset of protein degradation during meiosis

Genes whose perturbation gives this phenotype (1):
- ubr11 (ubiquitin-protein ligase E3 Ubr11): ubr11delta (deletion, Western blot assay) PMID:23348717
